Organism: Mus musculus
Source: miEAA, miRWalk GO mature

microRNAs (3):
mmu-miR-122-5p mmu-miR-26a-5p mmu-miR-34b-5p

microRNA set: GO0045540 regulation of cholesterol biosynthetic process
